Organism: Rattus norvegicus
Source: Gene Ontology annotations
Aspect: molecular function
Evidence codes: IEA electronic annotation; ISO sequence orthology; ISS sequence or structural similarity

Genes annotated directly (4):
- Slc45a4 (solute carrier family 45, member 4): enables, ISO
- Slc47a1 (solute carrier family 47 member 1): enables, ISS; ISO
- Slc22a2 (solute carrier family 22 member 2): enables, ISS; ISO
- Slc22a1 (solute carrier family 22 member 1): enables, ISS; IEA; ISO

Further genes annotated to more specific terms (1):
Atp13a3

GO term: putrescine transmembrane transporter activity
Enables the transfer of putrescine from one side of a membrane to the other. Putrescine is 1,4-diaminobutane, the polyamine formed by decarboxylation of ornithine and the metabolic precursor of spermidine and spermine.
Identifier: GO:0015489
Parent terms: is a polyamine transmembrane transporter activity
Child terms with annotated genes: ABC-type putrescine transporter activity (1)
